PFOCR Pathway Figure Associations 2023
Organism: Homo sapiens
Source: Harmonizome

APC, BDNF, CDC42, GSK3B, RAC1, RAP1B (PMC2773638__F4; Coordination of extracellular and intracellular signaling regulates cytoskeletal dynamics and axon formation (Pathway Figure Optical Character Recognition, ))
CDC20, CDC6, CLN3 (PMC2848237__F2; Reconstruction of a KEGG pathway (Pathway Figure Optical Character Recognition, ))
FYN, JAK2, STAT3 (PMC2830120__F3; Nicotinic Acetylcholine Receptor Signalling: Roles in Alzheimer's Disease and Amyloid Neuroprotection (Pathway Figure Optical Character Recognition, ))
CD36, HGF, POR (PMC2605957__F7; Unsaturated fatty acid regulation of cytochrome P450 expression via a CAR-dependent pathway (Pathway Figure Optical Character Recognition, ))
EGFR, GRB2, TF, TSC2 (PMC3100630__F1; EGFR biology (Pathway Figure Optical Character Recognition, ))
ATF4, ATF6, VEGFA, XBP1 (PMC2833197__F7; Transcriptional Regulation of VEGF-A by the Unfolded Protein Response Pathway (Pathway Figure Optical Character Recognition, ))
CDS1, FAS, GPT2, PC (PMC2533092__F1; Metabolic pathways for the synthesis of phospholipids and neutral lipid classes in S (Pathway Figure Optical Character Recognition, ))
MMP9, TAB1, TAB2, TNF (PMC3157546__F7; The role of TAK1 signaling in bone metastasis (Pathway Figure Optical Character Recognition, ))
C5, CXCR4, GSK3B, IRF1, TLR4 (PMC3077082__F3; Microbial manipulation of receptor crosstalk in innate immunity (Pathway Figure Optical Character Recognition, ))
EGR1, HIPK2, IGF1, IGF1R, IRS2, PTEN (PMC2776679__F7; Egr-1 and Hipk2 are required for the TrkA to p75NTR switch that occurs downstream of IGF1-R (Pathway Figure Optical Character Recognition, ))
APC, GSK3B, LRP6 (PMC2649302__F2; Wnt/-catenin signaling pathway (Pathway Figure Optical Character Recognition, ))
CD28, CD80, CD86, GRB2, LAT, LCK (PMC2820725__F4; Redox signaling responses in DCs and T cells during T cell activation (Pathway Figure Optical Character Recognition, ))
ATM, ATR, CDC45 (PMC2607051__F7; ATR and Chk1 Suppress a Caspase-3-Dependent Apoptotic Response Following DNA Replication Stress (Pathway Figure Optical Character Recognition, ))
IFNG, IL1B, TNF (PMC2913378__F3; Signaling pathways that mediate actomyosin-dependent disruption of the epithelial barrier in inflammation (Pathway Figure Optical Character Recognition, ))
FADD, TNF, TRADD, TRAF2 (PMC3184251__F1; Smac mimetics and TNFA: a dangerous liaison? (Pathway Figure Optical Character Recognition, ))
ADO, AQP2, AQP3, AQP4, AR, AVP (PMC2643977__F4; Proposed integrated model for local water transport inhibition by activation of P2Y2 and adenosine A1 receptors (A1R) in inner medullary collecting duct principal cell (Pathway Figure Optical Character Recognition, ))
FGF10, FGF3, FGF4, SHH, SPRY2 (PMC2880865__F8; Revitalization of a diastemal bud (Pathway Figure Optical Character Recognition, ))
FOS, FYN, IL2, ITK, JUN, REL (PMC2773711__F1; Canonical TCR signaling pathway (Pathway Figure Optical Character Recognition, ))
CDC42, ZNF875, TXN (PMC3249369__F4; Three MAPK pathways in yeast share common components and also contain pathway-specific factors (Pathway Figure Optical Character Recognition, ))
CDC42, HMGB1, MEF2D (PMC2807132__F2; p38 signaling to the chromatin in muscle progenitor cells (Pathway Figure Optical Character Recognition, ))
GSK3B, SMAD4, SMAD7 (PMC2862795__F1; Multi-component nature of TGFB and Wnt Pathways (Pathway Figure Optical Character Recognition, ))
DDC, TH, TRH (PMC2268740__F1; Neuroarchitecture of Aminergic Systems in the Larval Ventral Ganglion of Drosophila melanogaster (Pathway Figure Optical Character Recognition, ))
EGF, RHO, TGFA (PMC3022256__F2; Patterning the DV axis in Drosophila and Tribolium (Pathway Figure Optical Character Recognition, ))
ABI1, GC, PC, RAC1, RCN1 (PMC1564158__F2; Predicting Essential Components of Signal Transduction Networks: A Dynamic Model of Guard Cell Abscisic Acid Signaling (Pathway Figure Optical Character Recognition, ))
ELOVL2, FADS1, FADS2, FAS (PMC2918459__F1; Biosynthetic pathway of ω3 and ω6 polyunsaturated fatty acids (PUFAs) (Pathway Figure Optical Character Recognition, ))
RHEB, SESN1, SESN2, TSC1, TSC2 (PMC3151419__F7; Regulation of mTOR pathway by Sestrins (Pathway Figure Optical Character Recognition, ))
EEF2K, SIRT3, TSC1, TSC2 (PMC3180262__F8; Hypothetical molecular signaling pathways of the expression of p27 by which moderate increase in the concentration of D-(+)-glucose down-regulates and deficiency of D-(+)-glucose or L-leucine up-regulates the expression of p27 (Pathway Figure Optical Character Recognition, ))
AR, EGFR, PAK1 (PMC3208757__F6; Ablation of p21-Activated Kinase-1 in Mice Promotes Isoproterenol-Induced Cardiac Hypertrophy in Association with Activation of Erk1/2 and Inhibition of Protein Phosphatase 2A (Pathway Figure Optical Character Recognition, ))
RPE, XDH, XK (PMC3025834__F1; Schematic representation of xylose metabolic pathway in metabolically engineered S (Pathway Figure Optical Character Recognition, ))
GRB2, MTOR, PTEN, TSC2 (PMC2637898__F2; EGFR signaling pathways (Pathway Figure Optical Character Recognition, ))
